Set: Eye-corneal Epithelial Cell
Species: Homo sapiens
Database: Enrichr library Tabula Sapiens
Set type: marker genes of a cell type
Resource: https://tabula-sapiens-portal.ds.czbiohub.org/

Genes (100):
ACTG1 ADIRF ALDH3A1 ANXA1 ANXA2 AREG B2M BTG1 C11orf96 CLDN1 CLDN4 CLU CRYAB CSRP2 CST3 CXCL14 DSG1 EEF1A1 EIF1 ELF3 EMP1 ENO1 EZR FABP5 FTH1
GAPDH GSTP1 H3-3B HSP90AA1 HSPB1 ITM2B KLF5 KRT12 KRT3 KRT5 LDHA LGALS3 LYPD3 MT-ATP6 MT-CO1 MT-CO2 MT-CO3 MT-CYB MT-ND3 MT-ND4 MT1X MYL6 NQO1 PERP PHLDA2
PLAUR RND3 RPL11 RPL12 RPL18 RPL19 RPL21 RPL28 RPL3 RPL30 RPL32 RPL34 RPL35A RPL36 RPL37 RPL37A RPL39 RPL41 RPL8 RPLP1 RPLP2 RPS14 RPS15 RPS18 RPS19
RPS2 RPS21 RPS23 RPS24 RPS27 RPS27A RPS28 RPS29 RPS6 RPS8 S100A10 S100A11 S100A4 S100A6 S100A9 SDC1 SERF2 SLC20A1 TACSTD2 TGFBI TMSB10 TMSB4X TPT1 YWHAZ ZFP36L1
